Organism: Xenopus laevis
Source: Gene Ontology annotations
Aspect: biological process
Evidence codes: IEA electronic annotation

Genes annotated directly (2):
- sftpc.L (surfactant, pulmonary-associated protein C L homeolog): acts upstream of or within, IEA
- sftpc.S (surfactant, pulmonary-associated protein C S homeolog): acts upstream of or within, IEA

GO term: respiratory gaseous exchange by respiratory system
The process of gaseous exchange between an organism and its environment. In plants, microorganisms, and many small animals, air or water makes direct contact with the organism's cells or tissue fluids, and the processes of diffusion supply the organism with dioxygen (O2) and remove carbon dioxide (CO2). In larger animals the efficiency of gaseous exchange is improved by specialized respiratory organs, such as lungs and gills, which are ventilated by breathing mechanisms.
Identifier: GO:0007585
Parent terms: is a multicellular organismal process
